# seminiferous tubule

Organism: Mus musculus
Source: Alliance of Genome Resources curated wild-type expression
Aspect: anatomical structure
Further genes annotated only to more specific terms: 537

Genes expressed here (238):
- 5830407P18Rik: (TS28, RNA in situ)
- Abcc12: (TS28, RT-PCR) PMID:12801629
- Ackr4: (TS28, knock-in reporter)
- Acp2: (TS28, RNA in situ) PMID:1506664
- Adam11: (TS28, RNA in situ) PMID:12088751
- Adam21: (TS28, knock-in reporter)
- Adam34: (TS28, RNA in situ) PMID:12034510
- Adgrb2: (TS28, knock-in reporter)
- Adgre5: (TS28, knock-in reporter)
- Adh1: (TS28, RNA in situ) PMID:8892527
- Adipor2: (TS28, knock-in reporter)
- Als2: (TS28, knock-in reporter) PMID:15686953
- Amh: (TS28, RNA in situ) PMID:1782869; (TS27, immunohistochemistry) PMID:30759208
- Amhr2: (TS28, knock-in reporter) PMID:18213646
- Ankrd17: (TS28, knock-in reporter) PMID:11165478
- Ano1: (TS28, RNA in situ)
- Arid3a: (TS28, RNA in situ)
- Arl4a: (TS28, RNA in situ) PMID:10980193
- Atp1a4: (TS28, knock-in reporter) PMID:23229519
- Atp8a1: (TS28, knock-in reporter)
- Atr: (TS28, immunohistochemistry) PMID:8843195
- Aurka (aurora kinase A): (TS28, RNA in situ) PMID:9205101
- Avpr1b: (TS28, knock-in reporter)
- Axl: (TS28, knock-in reporter)
- Aym1: (TS28, immunohistochemistry) PMID:15531368; (TS28, RNA in situ) PMID:15531368
- B3galt2: (TS28, knock-in reporter)
- Bap1: (TS28, RNA in situ) PMID:9528852
- Bnc1: (TS27, immunohistochemistry) PMID:26923665; (TS28, immunohistochemistry) PMID:26923665
- Cacna1c (calcium channel, voltage-dependent, L type, alpha 1C subunit): (TS28, knock-in reporter)
- Cacna2d3: (TS28, knock-in reporter)
- Casp12: (TS28, knock-in reporter); (TS28, immunohistochemistry) PMID:33178702
- Catsperb: (TS28, RNA in situ) PMID:17478420
- Catsperg2: (TS28, RNA in situ) PMID:19516020
- Cbln4: (TS28, RNA in situ)
- Cby2: (TS28, immunohistochemistry) PMID:12204287; (TS28, RNA in situ) PMID:12204287
- Ccna2: (TS28, immunohistochemistry) PMID:32032549
- Ccnb3: (TS28, RNA in situ) PMID:12185076
- Cdca8: (TS28, knock-in reporter) PMID:18337066
- Cdk14 (cyclin dependent kinase 14): (TS28, RNA in situ) PMID:9547506
- Cdkn1c: (TS28, knock-in reporter) PMID:28196404
- Cds2: (TS28, RNA in situ) PMID:16023307
- Celf1: (TS28, immunohistochemistry) PMID:17130239
- Celsr2: (TS28, knock-in reporter)
- Cenpu: (TS28, immunohistochemistry) PMID:15116101; (TS28, RNA in situ) PMID:15116101; 1 more
- Cep164: (TS28, knock-in reporter) PMID:31990917
- Cfl1: (TS28, RNA in situ) PMID:11809832
- Cfl2 (cofilin 2, muscle): (TS28, RNA in situ) PMID:11809832
- Ciz1: (TS28, immunohistochemistry) PMID:22366453
- Clca2: (TS28, knock-in reporter)
- Cldn11: (TS28, immunohistochemistry) PMID:10919290
- Col16a1: (TS28, RNA in situ)
- Col4a1: (TS28, immunohistochemistry) PMID:8562707
- Col4a2: (TS28, immunohistochemistry) PMID:8562707
- Col4a3: (TS28, immunohistochemistry) PMID:8562707
- Cst3: (TS28, RNA in situ) PMID:10707901
- Ctnna1: (TS28, immunohistochemistry) PMID:8821035
- Ctnnb1: (TS28, immunohistochemistry) PMID:8821035; (TS28, western) PMID:15546883
- Ctsc: (TS28, knock-in reporter)
- Cyp11a1: (TS28, immunohistochemistry) PMID:19124014
- Cyp19a1: (TS28, RNA in situ) PMID:16003771
- Dag1: (TS28, immunohistochemistry) PMID:17456771
- Ddx4: (TS28, immunohistochemistry) PMID:33219327; (TS28, immunohistochemistry) PMID:29970477; 4 more
- Defb19: (TS27, RNA in situ) PMID:12128228
- Dhh: (TS27, RNA in situ) PMID:18250097
- Dmc1: (TS28, immunohistochemistry) PMID:32032549
- Dmwd: (TS28, RNA in situ) PMID:7633444
- Dnmt1: (TS28, RNA in situ) PMID:9794235
- Dnmt3a: (TS27, immunohistochemistry) PMID:15567719; (TS28, immunohistochemistry) PMID:15567719; 1 more
- Dpep3: (TS28, immunohistochemistry) PMID:21724266
- Dusp9: (TS28, immunohistochemistry) PMID:16135819
- Efemp2: (TS28, knock-in reporter)
- Egfl7: (TS28, RNA in situ) PMID:18556249
- Elf5: (TS28, immunohistochemistry) PMID:29532590
- Emilin3: (TS28, immunohistochemistry) PMID:22334695
- Erap1: (TS28, knock-in reporter)
- Espn: (TS28, immunohistochemistry) PMID:22654668
- Esrra: (TS28, knock-in reporter)
- Etv5: (TS28, immunohistochemistry) PMID:33219327
- Faap20 (Fanconi anemia core complex associated protein 20): (TS28, knock-in reporter) PMID:25917546
- Fam50b: (TS28, RNA in situ) PMID:10534398
- Fanca: (TS28, knock-in reporter) PMID:12913077
- Frrs1l: (TS28, knock-in reporter) PMID:27236917
- Fzd1: (TS28, knock-in reporter)
- G2e3: (TS28, knock-in reporter) PMID:18511420
- Gaa (glucosidase, alpha, acid): (TS28, RNA in situ) PMID:10233847
- Gcna: (TS28, western) PMID:8200475; (TS28, immunohistochemistry) PMID:23269666; 2 more
- Gfra1: (TS28, immunohistochemistry) PMID:34686326
- Gfra4 (glial cell line derived neurotrophic factor family receptor alpha 4): (TS28, RNA in situ) PMID:10860579
- Ggnbp2: (TS28, immunohistochemistry) PMID:26764350
- Gja1: (TS28, immunohistochemistry) PMID:29970477
- Gm6687: (TS28, RNA in situ) PMID:16847751
- Gpr37: (TS28, knock-in reporter)
- Grik5: (TS28, knock-in reporter)
- Grk5: (TS28, knock-in reporter)
- Gsdmc: (TS28, RNA in situ)
- Gsk3b: (TS28, knock-in reporter)
- Gtsf1l: (TS28, immunohistochemistry) PMID:26930067
- Gtsf2: (TS28, immunohistochemistry) PMID:26930067
- H1f6: (TS28, immunohistochemistry) PMID:33602822; (TS28, immunohistochemistry) PMID:32460033
- H2ax: (TS28, immunohistochemistry) PMID:32032549; (TS28, immunohistochemistry) PMID:19124014
- Hey1: (TS28, RNA in situ) PMID:14648848
- Htr2b: (TS28, knock-in reporter)
- Htr4: (TS28, knock-in reporter)
- Htt: (TS28, RNA in situ) PMID:8528205
- Ilf2: (TS28, immunohistochemistry) PMID:11804788; (TS28, RNA in situ) PMID:11804788
- Ilf3: (TS28, RNA in situ) PMID:11804788
- Inppl1: (TS28, RNA in situ) PMID:10610720
- Jup: (TS28, immunohistochemistry) PMID:8821035
- Kat5 (K(lysine) acetyltransferase 5): (TS28, RNA in situ) PMID:17517537
- Kat8 (K(lysine) acetyltransferase 8): (TS28, RNA in situ) PMID:17517537
- Kcnj6: (TS28, RNA in situ) PMID:9721208
- Kctd13: (TS28, immunohistochemistry) PMID:36196997
- Kctd19: (TS28, immunohistochemistry) PMID:33961623
- Kdr: (TS28, knock-in reporter) PMID:20848132
- Kit: (TS28, immunohistochemistry) PMID:33219327; (TS28, immunohistochemistry) PMID:19818747
- Kitl (kit ligand): (TS28, RNA in situ) PMID:1811937
- Kpna2: (TS28, RNA in situ)
- Krt18: (TS27, RT-PCR) PMID:9810706; (TS28, RT-PCR) PMID:9810706
- Krt8: (TS28, RT-PCR) PMID:9810706; (TS27, RT-PCR) PMID:9810706
- Lats2 (large tumor suppressor 2): (TS28, knock-in reporter)
- Lgr5: (TS28, RNA in situ) PMID:9920770
- Lmbr1l: (TS28, knock-in reporter)
- Ltbp1: (TS28, RNA in situ)
- Ly6k: (TS28, immunohistochemistry) PMID:20920470
- Ly96: (TS28, immunohistochemistry) PMID:10891475
- Lyar (Ly1 antibody reactive clone): (TS28, RNA in situ) PMID:8491376
- M1ap: (TS28, knock-in reporter) PMID:23269666
- Mad2l2: (TS28, RNA in situ) PMID:23463509; (TS28, immunohistochemistry) PMID:23463509
- Mak: (TS28, RNA in situ) PMID:8359591
- Manf: (TS28, RNA in situ) PMID:18718866
- Map7: (TS28, RNA in situ) PMID:9745708
- Mapkapk2 (MAP kinase-activated protein kinase 2): (TS28, knock-in reporter)
- Mast4: (TS27, RNA in situ) PMID:33219327
- Meikin: (TS28, immunohistochemistry) PMID:32032549
- Meiosin: (TS28, immunohistochemistry) PMID:32032549
- Melk: (TS28, RNA in situ) PMID:10417823
- Men1 (multiple endocrine neoplasia 1): (TS28, immunohistochemistry) PMID:9824159
- Mtfr2: (TS28, RNA in situ) PMID:20568109
- Mtmr2: (TS28, knock-in reporter)
- Mybl1: (TS28, RNA in situ) PMID:7813437
- Mybl2: (TS28, RNA in situ) PMID:8649849
- Myh11: (TS28, RNA in situ)
- Nanos2: (TS28, knock-in reporter) PMID:19818747; (TS28, immunohistochemistry) PMID:19818747
- Nanos3: (TS28, knock-in reporter) PMID:19818747; (TS28, immunohistochemistry) PMID:19818747
- Nbn: (TS28, RNA in situ) PMID:10915761
- Ndc1 (NDC1 transmembrane nucleoporin): (TS28, immunohistochemistry) PMID:24045954
- Nek4: (TS28, RNA in situ) PMID:10393247
- Nid1: (TS28, immunohistochemistry) PMID:8562707
- Nlrp14 (NLR family, pyrin domain containing 14): (TS28, immunohistochemistry) PMID:15590904
- Nr2c1 (nuclear receptor subfamily 2, group C, member 1): (TS28, immunohistochemistry) PMID:8595902
- Nr5a1 (nuclear receptor subfamily 5, group A, member 1): (TS28, RNA in situ) PMID:8413309
- Nr6a1: (TS28, knock-in reporter) PMID:19164181
- Nxf2: (TS28, RNA in situ) PMID:23675524
- Odad3: (TS28, knock-in reporter) PMID:38920681
- Odf2: (TS28, knock-in reporter) PMID:17078042
- Pabpc1l: (TS28, immunohistochemistry) PMID:30302808
- Parp1: (TS28, immunohistochemistry) PMID:33602822
- Pbx2: (TS28, RNA in situ) PMID:11335119
- Pcdh1: (TS28, RNA in situ) PMID:18729229
- Pcna: (TS28, immunohistochemistry) PMID:33219327
- Pde2a: (TS28, immunohistochemistry) PMID:19506089
- Piwil1: (TS28, RNA in situ) PMID:12062093
- Piwil2: (TS28, immunohistochemistry) PMID:19114715
- Plvap: (TS28, knock-in reporter) PMID:34686326; (TS28, immunohistochemistry) PMID:34686326
- Pnck: (TS28, RNA in situ) PMID:10673339
- Polk (polymerase (DNA directed), kappa): (TS28, RNA in situ) PMID:12509270
- Poll: (TS28, RNA in situ) PMID:12509270
- Ppard: (TS28, knock-in reporter)
- Ppm1f: (TS28, knock-in reporter)
- Ppm1g: (TS28, knock-in reporter)
- Ppp1r14b: (TS28, RNA in situ) PMID:8670283
- Prnp: (TS28, RNA in situ)
- Prss12: (TS28, knock-in reporter)
- Ptbp2: (TS28, western) PMID:26391954
- Ptch2: (TS28, RNA in situ) PMID:9811851; (TS28, knock-in reporter)
- Ptpn23: (TS28, RNA in situ) PMID:12051830
- Ptprv: (TS28, RNA in situ) PMID:8951793; (TS28, knock-in reporter) PMID:15042706
- Rai14: (TS28, RNA in situ) PMID:11042181
- Reln: (TS28, RNA in situ) PMID:9337136
- Rest: (TS28, RNA in situ) PMID:34542211
- Rfx1: (TS28, immunohistochemistry) PMID:27228460
- Rpusd4: (TS28, RNA in situ)
- Rrp15: (TS28, RNA in situ) PMID:17163456
- Rtel1: (TS28, knock-in reporter) PMID:30196476
- Sbds: (TS28, RNA in situ) PMID:16914746
- Sema5a (sema domain, seven thrombospondin repeats (type 1 and type 1-like), transmembrane domain (TM) and short cytoplasmic domain, (semaphorin) 5A): (TS28, knock-in reporter)
- Sema6c (sema domain, transmembrane domain (TM), and cytoplasmic domain, (semaphorin) 6C): (TS28, knock-in reporter)
- Serpinb6a: (TS28, RNA in situ) PMID:16175637
- Sh3gl1: (TS28, RNA in situ) PMID:10816441
- Sh3gl2: (TS28, RNA in situ) PMID:10816441
- Sh3gl3: (TS28, RNA in situ) PMID:10816441
- Sirt1: (TS28, immunohistochemistry) PMID:21054562; (TS27, immunohistochemistry) PMID:21054562
- Slc18a1: (TS28, knock-in reporter)
- Slc31a1: (TS28, RNA in situ) PMID:11391004
- Slc6a9: (TS28, knock-in reporter)
- Slc7a8: (TS28, knock-in reporter)
- Smarca5: (TS28, RNA in situ) PMID:11359880
- Sox3: (TS28, immunohistochemistry) PMID:34686326
- Sox9: (TS28, knock-in reporter) PMID:19384968; (TS28, RNA in situ) PMID:13679320
- Spaca9: (TS28, immunohistochemistry) PMID:27914912
- Spag1: (TS28, RNA in situ) PMID:10527845
- Sparc (secreted acidic cysteine rich glycoprotein): (TS28, RNA in situ) PMID:2440898
- Spo11: (TS28, RNA in situ) PMID:10534402
- Stk16: (TS28, RNA in situ) PMID:9817935
- Stk33: (TS28, immunohistochemistry) PMID:16176263
- Stra8: (TS28, immunohistochemistry) PMID:32032549; (TS28, immunohistochemistry) PMID:29087293
- Sufu: (TS28, RNA in situ) PMID:10564661
- Sycp1: (TS28, immunohistochemistry) PMID:32032549; (TS28, immunohistochemistry) PMID:32460033
- Sycp3 (synaptonemal complex protein 3): (TS28, immunohistochemistry) PMID:29087293; (TS28, immunohistochemistry) PMID:32460033; 2 more
- T: (TS28, knock-in reporter) PMID:34686326
- Tdg: (TS28, RNA in situ) PMID:9794235
- Tdrd1: (TS28, RNA in situ) PMID:14550528; (TS28, immunohistochemistry) PMID:14550528
- Tdrd5: (TS28, RNA in situ)
- Tex9: (TS28, RNA in situ) PMID:9388464
- Tgfbr1: (TS28, knock-in reporter)
- Thbs4 (thrombospondin 4): (TS28, knock-in reporter)
- Timeless: (TS28, RNA in situ) PMID:10963667
- Tnfaip2: (TS28, RNA in situ) PMID:8106408
- Trim24: (TS28, RNA in situ) PMID:10525195
- Trpm5: (TS28, knock-in reporter)
- Tsks: (TS28, immunohistochemistry) PMID:9412477
- Tssk1: (TS28, immunohistochemistry) PMID:9412477
- Tssk2: (TS28, immunohistochemistry) PMID:9412477
- Tuba1a: (TS28, immunohistochemistry) PMID:23720746
- Tug1: (TS28, knock-in reporter) PMID:32894169
- Txnl1: (TS28, RNA in situ) PMID:16438969
- Uchl1: (TS28, knock-in reporter)
- Vegfd: (TS28, RNA in situ) PMID:10208880
- Wnk1: (TS28, RNA in situ) PMID:23451271
- Xcr1: (TS28, knock-in reporter)
- Xist (inactive X specific transcripts): (TS28, RNA in situ) PMID:7999045
- Ythdc2: (TS28, immunohistochemistry) PMID:29087293
- Yy1: (TS28, immunohistochemistry) PMID:27612612
- Zbtb16: (TS28, immunohistochemistry) PMID:33219327
- Zfp40: (TS28, RNA in situ) PMID:8432396
- Zmiz2: (TS28, RNA in situ) PMID:19931425
- Znhit2: (TS28, RNA in situ) PMID:10602999
- Zscan21: (TS28, RNA in situ) PMID:1284028

Identifier: EMAPA:31476
Parent terms: part of testis
Child terms with annotated genes: germ cell of testis (574); Sertoli cell (201); peritubular myoid cell (33); spermatogonium (155); spermatocyte (256); spermatid (196); spermatozoon (70); seminiferous tubule epithelium (37)
